Organism: Xenopus tropicalis
Source: Gene Ontology annotations
Aspect: molecular function
Evidence codes: IBA biological aspect of ancestor; IEA electronic annotation

Genes annotated directly (2):
- dhrs11 (dehydrogenase/reductase (SDR family) member 11): enables, IEA
- hsd17b7 (hydroxysteroid (17-beta) dehydrogenase 7): enables, IEA; IBA

GO term: 3-beta-hydroxysteroid 3-dehydrogenase (NADP+) activity
Catalysis of the reaction: a 3-betahydroxyl sterol + NADP+ = a 3-oxosterol sterol + NADPH + H+.
Identifier: GO:0000253
Synonyms: 3-keto sterol reductase activity; 3-keto-steroid reductase activity
Parent terms: is a steroid dehydrogenase activity, acting on the CH-OH group of donors, NAD or NADP as acceptor
Child terms with annotated genes: 5-alpha-androstane-3-beta,17-beta-diol dehydrogenase (NADP+) activity (1)
